# vesicle-mediated transport

Organism: Danio rerio
Source: ZFIN single-gene phenotypes, by affected structure or process
Aspect: biological process

A cellular transport process in which transported substances are moved in membrane-bounded vesicles; transported substances are enclosed in the vesicle lumen or located in the vesicle membrane. The process begins with a step that directs a substance to the forming vesicle, and includes vesicle budding and coating. Vesicles are then targeted to, and fuse with, an acceptor membrane.

Genes whose perturbation gives this phenotype (2):
- vps39 (VPS39 subunit of HOPS complex): (disrupted) vps39<t20290/t20290> ZDB-PUB-071219-18
- vps33b (VPS33B late endosome and lysosome associated): (process quality) WT + MO2-vps33b ZDB-PUB-051116-1

Further genes annotated to more specific terms (13):
creb3l2 zfyve26 myo1g mid1ip1l lrp2a ybx1 clrn1 rnf121 ptbp1a dchs1b dmxl2 epg5 vps51

Identifier: GO:0016192
Synonyms: vesicle transport; vesicular transport
Parent terms: is a transport; is a cellular process
Child terms with annotated genes: exocytosis (5); receptor-mediated endocytosis (1); vesicle fusion (1); endosomal transport (2); Golgi vesicle transport (3); vesicle-mediated transport to the plasma membrane (1); vesicle-mediated transport in synapse (2)
